Organism: Pseudomonas aeruginosa PAO1
Source: Gene Ontology annotations
Aspect: biological process
Evidence codes: IBA biological aspect of ancestor

Genes annotated directly (1):
- PA2910 (manganese efflux pump MntP): involved in, IBA

GO term: manganese ion export across plasma membrane
The directed movement of manganese ions from inside of a cell, across the plasma membrane and into the extracellular region.
Identifier: GO:0140048
Synonyms: manganese ion export from cell
Parent terms: is a manganese ion transmembrane transport; is a export across plasma membrane
